Pathway: GDP-mannose biosynthesis I
Species: Mus musculus
Database: MouseCyc, ConsensusPathDB

Genes (6):
Pmm2, Gmppb, Pmm1, Gmppa, Mpi, Gpi1
